Organism: Mus musculus
Source: MouseCyc, ConsensusPathDB

Genes (2):
- Oxsm (3-oxoacyl-ACP synthase, mitochondrial)
- Fasn (fatty acid synthase)

Pathway: fatty acid biosynthesis initiation III
